# mRNA_TBX3_20139965

Organism: Homo sapiens
Source: Harmonizome dataset ESCAPE Omics Signatures of Genes and Proteins for Stem Cells
Set type: PubMedID
Association: gene-PubMedID associations by PubMedID of publication reporting gene signature
Measurement: association by data aggregation

Positive association (170):
ACAA2, ACOT1, ACP6, ACSL6, ADAM23, ADSS1, AGPS, AHNAK, AIRE, AKR1B10, ALDH1B1, AMPD1, ANO9, ANXA2, AQP11, ARMCX2, ARMCX3, ATP1B1, ATP2A3, BDH2, BMF, CA12, CACNA1H, CALB2, CALCA,
CAMK2N1, CCDC68, CDC42EP2, CFAP100, CHRNA9, CLCNKB, CLDN4, CLDN6, CLGN, CLIC1, CLIP4, CMTM8, COBL, COL4A2, COPZ2, COX6B2, CRABP1, CRTAC1, CSNK1E, CTH, CTPS2, CTSC, DAB1, DDAH2, DDC,
DHRS7, DIS3L, DKK3, DRC3, ELL3, EMP1, EMP2, EPB41L1, EPB41L3, EPDR1, FA2H, FAM114A1, FXYD5, FXYD6, FZD10, GASK1B, GM2A, GMFG, GNG13, GNG2, GPX7, GSTT1, H1-0, HAP1, HES1,
HLA-DQB1, HSD17B11, IGFBP2, IGFBP4, IGSF21, ITM2A, JAKMIP1, KANK4, KDELR3, KDM6B, KHDC3L, KLHL9, KLK3, KRT23, LEFTY2, LGALS3, LY6G6D, MANBA, MAPT, MARCKS, METRN, MICAL1, MMD, MME, MOXD1,
MTFR1L, MXRA8, MYO1F, MYO1G, NOTCH4, NQO2, NT5E, NXT2, OOEP, OVGP1, OXCT1, PBX2, PCCA, PCOLCE, PDYN, PFKP, PGA5, PGM2, PITX2, PKP2, PLPBP, PLPP3, PLXDC1, PNMA2, PPP1R14D,
PPP1R1A, PPP1R3C, PPP2R5E, PREX1, PRSS35, PSMA1, PXYLP1, RAB11FIP5, RAB33A, RAB3A, RBM44, RETREG1, RRAS, RUSC2, SATB1, SEMA4A, SERTAD4, SGPP1, SH3GL2, SLC11A1, SLC1A3, SLC46A3, SLCO4A1, SMTNL2, SPINT1,
SPINT2, TBC1D10C, TBX3, TGFBI, TGM2, THY1, TIMM21, TLE5, TPI1, TTC29, TTPA, TUBA3E, TUBB2B, UBE2N, VEGFA, VEGFC, WHRN, ZFHX2, ZMAT4, ZNF423

Negative association (70):
DMKN CCL3 STMN3 RNF135 NAPA HTATIP2 PDPN BCOR MAP3K6 ADRB2 ALOX5AP RRAGD PRLR LRRC15 EFHD1 ID1 RELN C2orf80 MATN1 KLHL25 MS4A10 SP5 SOX21 EYA3 ZBTB21
LHFPL2 GNA14 GATA2 EPHX1 GPX3 PMM2 PRICKLE1 MOBP MNMIP1 SLC23A3 PTS TPO ERCC4 COMMD3 KRTDAP GADD45G ERCC5 PLS3 GBX2 ID2 DUSP4 HR PDLIM3 CDK5R1 RXRA
MTFMT HECA TMEM92 H4C6 SCMH1 ZGPAT LMAN2L S100A13 TNFRSF10B ZDHHC3 GLRX2 ITGB4 SENP7 ATE1 BTBD3 SLC7A9 CHRM3 DPPA3 SPON2 CCN2

Study: PMID:20139965
